# Primary Adrenal Insufficiency

Organism: Homo sapiens
Source: DisGeNET, all sources
Class: Disease or Syndrome

Score 0.1 to 0.3 (2):
NR0B1, POMC

Score below 0.1, mostly text-mined (25):
- REN (renin)
- NR5A1 (nuclear receptor subfamily 5 group A member 1)
- STAR (steroidogenic acute regulatory protein)
- CRH (corticotropin releasing hormone)
- SGPL1 (sphingosine-1-phosphate lyase 1)
- CYP11A1 (cytochrome P450 family 11 subfamily A member 1)
- NR3C1 (nuclear receptor subfamily 3 group C member 1)
- HT (Hashimoto thyroiditis)
- ANGPT1 (angiopoietin 1)
- ANGPT2 (angiopoietin 2)
- AIRE (autoimmune regulator)
- VPS51 (VPS51 subunit of GARP complex)
- CDKN1C (cyclin dependent kinase inhibitor 1C)
- FGD1 (FYVE, RhoGEF and PH domain containing 1)
- GLUL (glutamate-ammonia ligase)
- GNAS (GNAS complex locus)
- GZMB (granzyme B)
- POLE (DNA polymerase epsilon, catalytic subunit)
- TM7SF2 (transmembrane 7 superfamily member 2)
- TPO (thyroid peroxidase)
- NCR1 (natural cytotoxicity triggering receptor 1)
- CLEC16A (C-type lectin domain containing 16A)
- NNT (nicotinamide nucleotide transhydrogenase)
- SAMD9 (sterile alpha motif domain containing 9)
- NUDT10 (nudix hydrolase 10)

UMLS: C3887896
